Organism: Mus musculus
Source: MSigDB 2026.2.Mm, Mammalian Phenotype Ontology

Members (178):
1700067K01Rik 4933434E20Rik Abca4 Acvr1 Adamts3 Aff3 Ank Arpc1b Asxl1 Axin1 B9d2 Bmal1 Bmp4 Bmp7 Bptf Brd2 Cacna1s Capza2 Cbx5 Cdx1 Cert1 Chtop Chuk Cir1 Cog6
Col4a2 Cpap Crim1 Deaf1 Dhrs3 Dll3 Dmrt2 Dnase1l2 Dnm3os Dscc1 Dyrk2 Enpp1 Eya1 Fancc Fbn2 Fbrsl1 Fgf20 Fgf3 Fgf9 Fgfr2 Fggy Fkbp8 Flnb Fut8 Fuz
Gas2l2 Gdf5 Gdf6 Gli3 Gm13547 Gm5544 Gna11 Gnai3 Gramd2a Gt(ROSA)26Sor Gyg1 Hes7 Hoxb3 Hoxd1 Hoxd10 Hoxd13 Hoxd3 Hoxd9 Hs2st1 Hyal2 Ift140 Il12a Kat14 Kmt2a Lfng
Lmo4 Lrig1 Lrp6 Lyplal1 Mbtd1 Mecom Meox1 Mesp2 Mllt3 Msgn1 Mybphl Mycn Myf5 Myo9a Nacc1 Ndc1 Nog Noto Npat Npr3 Nrarp Nsun2 Os9 Osr2 Otud7b
Pals2 Pax1 Pds5a Pdss2 Pdzk1 Phc1 Phc2 Plxnd1 Polb Pole3 Pole4 Ppp1r42 Ppp5c Prrc2b Psen1 Psph Rai1 Rala Rara Rarb Rarg Rlim Rnf168 Ror2 Rpgrip1l
Rpl10a Rpl24 Rpl38 Rps7 Rundc1 Scmh1 Scn3b Sel1l Selenon Sema3a Setd3 Setd5 Sh3pxd2a Shh Sirt3 Six1 Slc20a2 Slc25a4 Slc29a1 Slc35a3 Slx4 Smarcad1 Smg9 Spred1 Ssr2
Sulf2 T Tacc3 Tbx1 Tbx6 Tcf7l2 Tcof1 Tent5c Tmc6 Tmem248 Trim45 Tshz1 Ttc28 Ube2g1 Uncx Ushbp1 Vangl2 Wac Wbp11 Wdr37 Wnt5a Wnt9a Xbp1 Xndc1 Zap70
Zeb1 Zic2 Zscan2

Gene list: MP_FUSED_JOINTS
partial or complete absence of a functional articulation point of two or more bones
Exact source: MP:0003189
